Mast cells, Blood
Homo sapiens, singleCellBase

Papers: Single-Cell Analysis of Crohn s Disease Lesions Identifies a Pathogenic Cellular Module Associated with Resistance to Anti-TNF Therapy
Tissue: Blood

Markers, PMID 31474370 (3):
CMA1, KIT, TPSAB1

Markers, PMID 31474370 (3):
KIT, TPSAB1, CMA1
